PMC6995218-12864 2020 6525 MOESM6 ESM.xlsx-Conc Lipid 97 AR-DE-Symbol AR
Homo sapiens, Enrichr library Rummagene transcription factors

Study: PMC6995218
Set type: gene sets mined from supplementary tables of open-access papers
Resource: https://rummagene.com/

Genes (94):
- ABCB11 (ATP binding cassette subfamily B member 11)
- ABCB4 (ATP binding cassette subfamily B member 4)
- ABCG5 (ATP binding cassette subfamily G member 5)
- ABCG8 (ATP binding cassette subfamily G member 8)
- ACACB (acetyl-CoA carboxylase beta)
- ACADL (acyl-CoA dehydrogenase long chain)
- ACAT2 (acetyl-CoA acetyltransferase 2)
- ACLY (ATP citrate lyase)
- ACSL1 (acyl-CoA synthetase long chain family member 1)
- ADIPOR2 (adiponectin receptor 2)
- ADORA2B (adenosine A2b receptor)
- AGPAT4 (1-acylglycerol-3-phosphate O-acyltransferase 4)
- ANGPTL3 (angiopoietin like 3)
- ANGPTL4 (angiopoietin like 4)
- ARF1 (ARF GTPase 1)
- ATF3 (activating transcription factor 3)
- BCL2L1 (BCL2 like 1)
- BPNT1 (3'(2'), 5'-bisphosphate nucleotidase 1)
- CIDEA (cell death inducing DFFA like effector a)
- COMT (catechol-O-methyltransferase)
- CRHR2 (corticotropin releasing hormone receptor 2)
- CRY1 (cryptochrome circadian regulator 1)
- CTNNB1 (catenin beta 1)
- CYP3A43 (cytochrome P450 family 3 subfamily A member 43)
- CYP3A5 (cytochrome P450 family 3 subfamily A member 5)
- DECR1 (2,4-dienoyl-CoA reductase 1)
- DHCR24 (24-dehydrocholesterol reductase)
- DHCR7 (7-dehydrocholesterol reductase)
- DIO2 (iodothyronine deiodinase 2)
- EGFR (epidermal growth factor receptor)
- EHHADH (enoyl-CoA hydratase and 3-hydroxyacyl CoA dehydrogenase)
- ELL (elongation factor for RNA polymerase II)
- ELOVL1 (ELOVL fatty acid elongase 1)
- ELOVL5 (ELOVL fatty acid elongase 5)
- F2 (coagulation factor II, thrombin)
- FABP2 (fatty acid binding protein 2)
- FADS2 (fatty acid desaturase 2)
- FLI1 (Fli-1 proto-oncogene, ETS transcription factor)
- GATM (glycine amidinotransferase)
- GBA2 (glucosylceramidase beta 2)
- GC (GC vitamin D binding protein)
- HADH (hydroxyacyl-CoA dehydrogenase)
- HINT1 (histidine triad nucleotide binding protein 1)
- HMGCR (3-hydroxy-3-methylglutaryl-CoA reductase)
- HRAS (HRas proto-oncogene, GTPase)
- HSD11B2 (hydroxysteroid 11-beta dehydrogenase 2)
- HSPA5 (heat shock protein family A (Hsp70) member 5)
- IL1R1 (interleukin 1 receptor type 1)
- INSIG1 (insulin induced gene 1)
- JUN (Jun proto-oncogene, AP-1 transcription factor subunit)
- KDM3A (lysine demethylase 3A)
- LIPG (lipase G, endothelial type)
- LPCAT3 (lysophosphatidylcholine acyltransferase 3)
- LPL (lipoprotein lipase)
- LYPLA2 (lysophospholipase 2)
- MAPKAPK2 (MAPK activated protein kinase 2)
- MBP (myelin basic protein)
- MFSD2A (MFSD2 lysolipid transporter A, lysophospholipid)
- MGLL (monoglyceride lipase)
- MOGAT1 (monoacylglycerol O-acyltransferase 1)
- MPC1 (mitochondrial pyruvate carrier 1)
- MTTP (microsomal triglyceride transfer protein)
- NEU2 (neuraminidase 2)
- NEU4 (neuraminidase 4)
- NQO1 (NAD(P)H quinone dehydrogenase 1)
- NR0B1 (nuclear receptor subfamily 0 group B member 1)
- NR3C1 (nuclear receptor subfamily 3 group C member 1)
- NUS1 (NUS1 dehydrodolichyl diphosphate synthase subunit)
- OMA1 (OMA1 zinc metallopeptidase)
- PCK1 (phosphoenolpyruvate carboxykinase 1)
- PDE3B (phosphodiesterase 3B)
- PEMT (phosphatidylethanolamine N-methyltransferase)
- PITPNB (phosphatidylinositol transfer protein beta)
- PLG (plasminogen)
- PLIN2 (perilipin 2)
- PRDX6 (peroxiredoxin 6)
- PRKAA1 (protein kinase AMP-activated catalytic subunit alpha 1)
- PTDSS1 (phosphatidylserine synthase 1)
- RDH12 (retinol dehydrogenase 12)
- RHOA (ras homolog family member A)
- RXRG (retinoid X receptor gamma)
- SCD (stearoyl-CoA desaturase)
- SGK1 (serum/glucocorticoid regulated kinase 1)
- SIRT3 (sirtuin 3)
- SLC16A2 (solute carrier family 16 member 2)
- SOAT1 (sterol O-acyltransferase 1)
- SOD2 (superoxide dismutase 2)
- SRGAP3 (SLIT-ROBO Rho GTPase activating protein 3)
- TLR5 (toll like receptor 5)
- TNFSF10 (TNF superfamily member 10)
- TTR (transthyretin)
- UHMK1 (U2AF homology motif kinase 1)
- VAV2 (vav guanine nucleotide exchange factor 2)
- WWOX (WW domain containing oxidoreductase)
